Kinase: VRK1 (VRK serine/threonine kinase 1)
Organism: Homo sapiens
Source: PTMsigDB
Category: kinase substrate sites from in vitro kinase-to-phosphosite screens

Substrates and sites (4):
- CLNS1A (chloride nucleotide-sensitive channel 1A): S102
- EIF3J (eukaryotic translation initiation factor 3 subunit J): T33
- TPI1 (triosephosphate isomerase 1): T214
- VRK1 (VRK serine/threonine kinase 1): S376; T378
